EEF1AKMT2 (Homo sapiens): relations recorded in curated interaction databases

EEF1AKMT2 interacts with ACTL6B (BioGRID) [PMID 33961781]; APAF1 (BioGRID) [PMID 33961781]; BANP (BioGRID) [PMID 33961781]; BRCA2 (BioGRID) [PMID 33961781]; C15orf39 (BioGRID) [PMID 33961781]; CAMK2B (BioGRID) [PMID 33961781]; CTBP1 (BioGRID) [PMID 35831314]; CTPS2 (BioGRID) [PMID 33961781]; FBXO7 (BioGRID) [PMID 33961781]; FLYWCH2 (BioGRID) [PMID 35831314]; GAK (BioGRID) [PMID 33961781]; GSE1 (BioGRID) [PMID 33961781]; IFT56 (BioGRID) [PMID 33961781]; N4BP2L2 (BioGRID) [PMID 33961781]; NOSIP (BioGRID) [PMID 35831314]; NPRL3 (BioGRID) [PMID 33961781]; NR3C1 (BioGRID) [PMID 33961781]; PAK3 (BioGRID) [PMID 33961781]; PEX1 (BioGRID) [PMID 33961781]; PIK3C2A (BioGRID) [PMID 33961781]; POGK (BioGRID) [PMID 33961781]; PRPF6 (BioGRID) [PMID 33961781]; PRR14 (BioGRID) [PMID 33961781]; PTPN13 (BioGRID) [PMID 33961781]; RAD17 (BioGRID) [PMID 33961781].
EEF1AKMT2 interacts with RBMS2 (BioGRID) [PMID 35831314]; RGPD8 (BioGRID) [PMID 33961781]; RTF2 (BioGRID) [PMID 35831314]; SMCR8 (BioGRID) [PMID 33961781]; SMG7 (BioGRID) [PMID 33961781]; SPG11 (BioGRID) [PMID 33961781]; STXBP4 (BioGRID) [PMID 33961781]; TBC1D2B (BioGRID) [PMID 33961781]; TBL1X (BioGRID) [PMID 33961781]; TBL1XR1 (BioGRID) [PMID 33961781]; TUBB8 (BioGRID) [PMID 33961781]; ZNF318 (BioGRID) [PMID 33961781].